GO term: pericardium development
Species: Canis lupus familiaris
Database: Gene Ontology annotations
Description: The process whose specific outcome is the progression of the pericardium over time, from its formation to the mature structure. The pericardium is a double-walled sac that contains the heart and the roots of the aorta, vena cava and the pulmonary artery.
Identifier: GO:0060039
Parent terms: is a epithelium development; part of heart development
Child terms with annotated genes: pericardium morphogenesis (5); visceral serous pericardium development (1)
Aspect: biological process
Evidence codes: IEA electronic annotation

Genes annotated directly (2):
- NKX2-6 (NK2 homeobox 6): involved in, IEA
- TBX5 (T-box transcription factor 5): involved in, IEA

Further genes annotated to more specific terms (6):
BMP7, DLL4, FLRT3, NOTCH1, TBX20, WT1
